Organism: Homo sapiens
Source: Probes & Drugs

Targets (12):
- SIGMAR1 (sigma receptor chaperone 1): biochemical pActivity 8.22
- DRD4 (dopamine receptor D4): biochemical pActivity 6.03
- DRD3 (dopamine receptor D3): biochemical pActivity 6.03
- NFKB1 (nuclear factor kappa B subunit 1): biochemical pActivity 7.6
- DRD5 (dopamine receptor D5): biochemical pActivity 6.03
- AMPC: biochemical pActivity 5.6
- DRD2 (dopamine receptor D2): biochemical pActivity 5.77
- KCNH6 (potassium voltage-gated channel subfamily H member 6): biochemical pActivity 5.92
- PRCP (prolylcarboxypeptidase): biochemical pActivity 4.0
- CHRM1 (cholinergic receptor muscarinic 1): biochemical pActivity 4.8
- DRD1 (dopamine receptor D1): biochemical pActivity 6.03
- EBP (EBP cholestenol delta-isomerase): biochemical pActivity 5.66

Compound: (+)-3-PPP
